# snRNA modification

Organism: Homo sapiens
Source: miEAA, miRPathDB GO Biological process mature

microRNAs (1):
- hsa-miR-193b-3p
